Organism: Xenopus laevis
Source: Xenbase phenotype annotations

Genes whose perturbation gives this phenotype (5):
- ints13.S (integrator complex subunit 13 S homeolog): morpholino injection PMID:36229431
- pias4.S (protein inhibitor of activated STAT 4 S homeolog): mRNA injection PMID:15496439
- pias4.L (protein inhibitor of activated STAT 4 L homeolog): mRNA injection PMID:15496439
- hhex.S (hematopoietically expressed homeobox S homeolog): mRNA injection PMID:10804173
- hhex.L (hematopoietically expressed homeobox L homeolog): mRNA injection PMID:10804173

Phenotype: increased size of the endoderm
An increase in the size of the endoderm.
Identifier: XPO:0129522
Synonyms: enlarged endoderm
